regulation of cell morphogenesis (GO:0022604)
Caenorhabditis elegans, WormEnrichr library GO Biological Process GeneRIF

Set type: genes linked to the term through PubMed papers that mention both

Genes (80):
dma-1, mig-2, unc-3, hlh-2, glp-1, ddx-23, daf-12, ubr-5, unc-129, nos-2, vhl-1, nos-1, cdc-25.2, ced-3, nurf-1, hlh-3, dbl-1, mom-2, mrck-1, daf-16, ina-1, ubr-1, cam-1, xnd-1, hlh-1,
swsn-2.2, daf-7, lin-17, vrk-1, sys-1, let-7, ire-1, rbr-2, cdk-8, pab-2, kpc-1, mir-34, let-418, jmjd-1.2, ptrn-1, hsp-12.2, lin-12, pab-1, rpb-2, crml-1, let-502, cdc-42, lin-28, elc-2, unc-62,
rhgf-2, sup-26, sig-7, daf-28, vha-20, dyn-1, rab-5, ham-3, rei-1, hsp-90, ced-10, wsp-1, elt-7, unc-116, pop-1, unc-130, acn-1, eff-1, unc-55, mrg-1, unc-73, vang-1, elt-2, rab-28, cacn-1,
lin-22, lin-3, dapk-1, rab-10, rab-11.1
